Organism: Homo sapiens
Source: DisGeNET, curated associations
Class: Mental or Behavioral Dysfunction

Associated genes (139):
- DRD2 (dopamine receptor D2): score 0.80; CTD, PSYGENET; 15 papers
- SLC6A3 (solute carrier family 6 member 3): score 0.60; CTD, PSYGENET; 9 papers
- GABRA2 (gamma-aminobutyric acid type A receptor subunit alpha2): score 0.55; CTD, PSYGENET; 3 papers
- OPRK1 (opioid receptor kappa 1): score 0.55; CTD, PSYGENET; 7 papers
- OPRM1 (opioid receptor mu 1): score 0.55; CTD, PSYGENET; 6 papers
- SLC6A4 (solute carrier family 6 member 4): score 0.55; CTD, PSYGENET; 5 papers
- PDYN (prodynorphin): score 0.54; CTD, PSYGENET; 7 papers
- CNR1 (cannabinoid receptor 1): score 0.53; CTD, PSYGENET; 4 papers
- COMT (catechol-O-methyltransferase): score 0.52; CTD, PSYGENET; 3 papers
- DRD3 (dopamine receptor D3): score 0.52; CTD, PSYGENET; 7 papers
- CAMK4 (calcium/calmodulin dependent protein kinase IV): score 0.51; CTD, PSYGENET; 1 papers
- CREB1 (cAMP responsive element binding protein 1): score 0.51; CTD, PSYGENET; 4 papers
- NPY (neuropeptide Y): score 0.51; CTD, PSYGENET; 2 papers
- HTR1B (5-hydroxytryptamine receptor 1B): score 0.50; CTD, PSYGENET; 4 papers
- FAM53B (family with sequence similarity 53 member B): score 0.42; PSYGENET; 1 papers
- DBH (dopamine beta-hydroxylase): score 0.39; PSYGENET; 5 papers
- BCHE (butyrylcholinesterase): score 0.37; CTD; 8 papers
- BDNF (brain derived neurotrophic factor): score 0.33; CTD; 7 papers
- CHRNA5 (cholinergic receptor nicotinic alpha 5 subunit): score 0.33; PSYGENET; 4 papers
- NR3C1 (nuclear receptor subfamily 3 group C member 1): score 0.33; CTD; 2 papers
- OPRD1 (opioid receptor delta 1): score 0.33; PSYGENET; 2 papers
- CHRNB3 (cholinergic receptor nicotinic beta 3 subunit): score 0.32; PSYGENET; 1 papers
- GRM5 (glutamate metabotropic receptor 5): score 0.32; CTD; 1 papers
- HCRT (hypocretin neuropeptide precursor): score 0.32; CTD; 1 papers
- NSF (N-ethylmaleimide sensitive factor, vesicle fusing ATPase): score 0.32; PSYGENET; 1 papers
- PER2 (period circadian regulator 2): score 0.32; PSYGENET; 2 papers
- TPH2 (tryptophan hydroxylase 2): score 0.32; PSYGENET; 2 papers
- ADRA1A (adrenoceptor alpha 1A): score 0.31; PSYGENET; 1 papers
- CAMK2A (calcium/calmodulin dependent protein kinase II alpha): score 0.31; CTD; 1 papers
- CDK5 (cyclin dependent kinase 5): score 0.31; PSYGENET; 2 papers
- CHRNA3 (cholinergic receptor nicotinic alpha 3 subunit): score 0.31; PSYGENET; 2 papers
- CRHR1 (corticotropin releasing hormone receptor 1): score 0.31; CTD; 1 papers
- DRD1 (dopamine receptor D1): score 0.31; CTD; 4 papers
- GALR1 (galanin receptor 1): score 0.31; PSYGENET; 1 papers
- GSTP1 (glutathione S-transferase pi 1): score 0.31; PSYGENET; 1 papers
- HCRTR1 (hypocretin receptor 1): score 0.31; CTD; 3 papers
- HTR2A (5-hydroxytryptamine receptor 2A): score 0.31; CTD; 3 papers
- MAOA (monoamine oxidase A): score 0.31; PSYGENET; 1 papers
- MECP2 (methyl-CpG binding protein 2): score 0.31; CTD; 1 papers
- NPY2R (neuropeptide Y receptor Y2): score 0.31; CTD; 1 papers
- MAPK3 (mitogen-activated protein kinase 3): score 0.31; CTD; 1 papers
- SLC18A2 (solute carrier family 18 member A2): score 0.31; PSYGENET; 1 papers
- TACR3 (tachykinin receptor 3): score 0.31; CTD; 1 papers
- HOMER2 (homer scaffold protein 2): score 0.31; CTD; 1 papers
- HOMER1 (homer scaffold protein 1): score 0.31; CTD; 2 papers
- CLOCK (clock circadian regulator): score 0.31; PSYGENET; 1 papers
- CARTPT (CART prepropeptide): score 0.31; CTD; 1 papers
- HDAC5 (histone deacetylase 5): score 0.31; CTD; 1 papers
- SIGMAR1 (sigma receptor chaperone 1): score 0.31; CTD; 2 papers
- NCS1 (neuronal calcium sensor 1): score 0.31; PSYGENET; 1 papers
- PRMT6 (protein arginine methyltransferase 6): score 0.31; CTD; 1 papers
- ANKK1 (ankyrin repeat and kinase domain containing 1): score 0.31; PSYGENET; 1 papers
- MIR212 (microRNA 212): score 0.31; CTD; 2 papers
- RHOA (ras homolog family member A): score 0.30; CTD; 1 papers
- AVP (arginine vasopressin): score 0.30; PSYGENET; 2 papers
- CALM1 (calmodulin 1): score 0.30; CTD; 1 papers
- CALM2 (calmodulin 2): score 0.30; CTD; 1 papers
- CAMK2B (calcium/calmodulin dependent protein kinase II beta): score 0.30; CTD; 1 papers
- RUNX2 (RUNX family transcription factor 2): score 0.30; CTD; 1 papers
- CCKBR (cholecystokinin B receptor): score 0.30; CTD; 1 papers
- SCARB1 (scavenger receptor class B member 1): score 0.30; CTD; 1 papers
- CES1 (carboxylesterase 1): score 0.30; CTD; 2 papers
- CHRM5 (cholinergic receptor muscarinic 5): score 0.30; CTD; 1 papers
- CHRNB4 (cholinergic receptor nicotinic beta 4 subunit): score 0.30; PSYGENET; 2 papers
- CRH (corticotropin releasing hormone): score 0.30; CTD; 5 papers
- CRHBP (corticotropin releasing hormone binding protein): score 0.30; CTD; 1 papers
- CRHR2 (corticotropin releasing hormone receptor 2): score 0.30; CTD; 1 papers
- DNAH8 (dynein axonemal heavy chain 8): score 0.30; CTD; 1 papers
- EGR1 (early growth response 1): score 0.30; CTD; 3 papers
- ESR2 (estrogen receptor 2): score 0.30; CTD; 1 papers
- FDFT1 (farnesyl-diphosphate farnesyltransferase 1): score 0.30; CTD; 1 papers
- FGF2 (fibroblast growth factor 2): score 0.30; CTD; 1 papers
- FOS (Fos proto-oncogene, AP-1 transcription factor subunit): score 0.30; CTD; 3 papers
- FOSB (FosB proto-oncogene, AP-1 transcription factor subunit): score 0.30; CTD; 4 papers
- GABBR1 (gamma-aminobutyric acid type B receptor subunit 1): score 0.30; CTD; 1 papers
- GABRG2 (gamma-aminobutyric acid type A receptor subunit gamma2): score 0.30; CTD; 1 papers
- GAD1 (glutamate decarboxylase 1): score 0.30; CTD; 1 papers
- GAD2 (glutamate decarboxylase 2): score 0.30; CTD; 1 papers
- GDNF (glial cell derived neurotrophic factor): score 0.30; CTD; 2 papers
- GRIA1 (glutamate ionotropic receptor AMPA type subunit 1): score 0.30; CTD; 5 papers
- GRIA2 (glutamate ionotropic receptor AMPA type subunit 2): score 0.30; CTD; 1 papers
- GRIN1 (glutamate ionotropic receptor NMDA type subunit 1): score 0.30; CTD; 2 papers
- HTR1A (5-hydroxytryptamine receptor 1A): score 0.30; CTD; 1 papers
- ILK (integrin linked kinase): score 0.30; CTD; 2 papers
- JUND (JunD proto-oncogene, AP-1 transcription factor subunit): score 0.30; CTD; 1 papers
- SMAD1 (SMAD family member 1): score 0.30; CTD; 1 papers
- SMAD3 (SMAD family member 3): score 0.30; CTD; 1 papers
- SMAD5 (SMAD family member 5): score 0.30; CTD; 1 papers
- MC4R (melanocortin 4 receptor): score 0.30; PSYGENET; 1 papers
- NGF (nerve growth factor): score 0.30; CTD; 1 papers
- NTRK2 (neurotrophic receptor tyrosine kinase 2): score 0.30; CTD; 2 papers
- POMC (proopiomelanocortin): score 0.30; CTD; 4 papers
- MAPK1 (mitogen-activated protein kinase 1): score 0.30; CTD; 2 papers
- PRL (prolactin): score 0.30; CTD; 1 papers
- SNORD15A (small nucleolar RNA, C/D box 15A): score 0.30; PSYGENET; 1 papers
- SLC1A2 (solute carrier family 1 member 2): score 0.30; CTD; 1 papers
- SMARCA4 (SWI/SNF related BAF chromatin remodeling complex subunit ATPase 4): score 0.30; CTD; 1 papers
- SNCA (synuclein alpha): score 0.30; CTD; 1 papers
- TYK2 (tyrosine kinase 2): score 0.30; CTD; 1 papers
- CES2 (carboxylesterase 2): score 0.30; CTD; 1 papers
- RPS6KA5 (ribosomal protein S6 kinase A5): score 0.30; CTD; 1 papers
- HDAC4 (histone deacetylase 4): score 0.30; CTD; 1 papers
- GPHN (gephyrin): score 0.30; CTD; 1 papers
- EHMT2 (euchromatic histone lysine methyltransferase 2): score 0.30; CTD; 1 papers
- ARC (activity regulated cytoskeleton associated protein): score 0.30; CTD; 1 papers
- APOL2 (apolipoprotein L2): score 0.30; CTD; 1 papers
- GPSM1 (G protein signaling modulator 1): score 0.30; CTD; 1 papers
- AGO2 (argonaute RISC catalytic component 2): score 0.30; CTD; 1 papers
- KLHL5 (kelch like family member 5): score 0.30; CTD; 1 papers
- GHRL (ghrelin and obestatin prepropeptide): score 0.30; CTD; 1 papers
- TENM3 (teneurin transmembrane protein 3): score 0.30; CTD; 1 papers
- SMURF1 (SMAD specific E3 ubiquitin protein ligase 1): score 0.30; CTD; 1 papers
- LRRC7 (leucine rich repeat containing 7): score 0.30; CTD; 1 papers
- SYT13 (synaptotagmin 13): score 0.30; CTD; 1 papers
- GCC1 (GRIP and coiled-coil domain containing 1): score 0.30; CTD; 1 papers
- ICE2 (interactor of little elongation complex ELL subunit 2): score 0.30; CTD; 1 papers
- MANEA (mannosidase endo-alpha): score 0.30; CTD; 2 papers
- SRCIN1 (SRC kinase signaling inhibitor 1): score 0.30; CTD; 1 papers
- COL21A1 (collagen type XXI alpha 1 chain): score 0.30; CTD; 1 papers
- ATP9B (ATPase phospholipid transporting 9B): score 0.30; CTD; 1 papers
- CCSER1 (coiled-coil serine rich protein 1): score 0.30; CTD; 1 papers
- MIR130A (microRNA 130a): score 0.30; CTD; 1 papers
- MIR136 (microRNA 136): score 0.30; CTD; 1 papers
- MIR137 (microRNA 137): score 0.30; CTD; 1 papers
- MIR138-1 (microRNA 138-1): score 0.30; CTD; 1 papers
- MIR154 (microRNA 154): score 0.30; CTD; 1 papers
- MIR186 (microRNA 186): score 0.30; CTD; 1 papers
- MIR181A1 (microRNA 181a-1): score 0.30; CTD; 1 papers
- MIR148B (microRNA 148b): score 0.30; CTD; 1 papers
- MIR324 (microRNA 324): score 0.30; CTD; 1 papers
- MIR337 (microRNA 337): score 0.30; CTD; 1 papers
- MIR376C (microRNA 376c): score 0.30; CTD; 1 papers
- MIR369 (microRNA 369): score 0.30; CTD; 1 papers
- MIR380 (microRNA 380): score 0.30; CTD; 1 papers
- MIR384 (microRNA 384): score 0.30; CTD; 1 papers
- MIR488 (microRNA 488): score 0.30; CTD; 1 papers
- NPS (neuropeptide S): score 0.30; CTD; 3 papers
- MIR665 (microRNA 665): score 0.30; CTD; 1 papers
- MIR301B (microRNA 301b): score 0.30; CTD; 1 papers

Disease: Cocaine Dependence
UMLS: C0600427
